Organism: Xenopus laevis
Source: Gene Ontology annotations
Aspect: molecular function
Evidence codes: IEA electronic annotation

Genes annotated directly: enables, IEA (4):
ppp1r12a.L, ppp1r12c.L, ppp1r12c.S, ppp1r12a.S

Further genes annotated to more specific terms (53):
- arpp19.L (cAMP regulated phosphoprotein 19kDa L homeolog)
- arpp19.S (cAMP regulated phosphoprotein 19kDa S homeolog)
- cip2a.L (cellular inhibitor of PP2A L homeolog)
- cnep1r1.S
- ensa.S (endosulfine alpha S homeolog)
- mrtfa.L (myocardin related transcription factor A L homeolog)
- pabir2.L (PABIR family member 2 L homeolog)
- pabir3.L (PABIR family member 3 L homeolog)
- pabir3.S (PABIR family member 3 S homelog)
- phactr1.L
- phactr2.L
- phactr3.L
- phactr3.S
- phactr4.L
- phactr4.S
- ppp1r10.S
- ppp1r11.L
- ppp1r11.S
- ppp1r14b.L
- ppp1r14b.S
- ppp1r14c.L
- ppp1r16a.L
- ppp1r17.L
- ppp1r1a.L
- ppp1r1a.S
- ppp1r1b.S
- ppp1r1c.L
- ppp1r2.L
- ppp1r2.S
- ppp1r26.L
- ppp1r26.S
- ppp1r3b.L
- ppp2r2a.L
- ppp2r2a.S
- ppp2r2b.L
- ppp2r2b.S
- ppp2r2c.L
- ppp2r2c.S
- ppp2r2d.S
- ppp2r5a.S
- ppp2r5b.L
- ppp2r5c.L
- ppp2r5c.S
- ppp2r5e.L
- ppp2r5e.S
- ppp4r2.L
- ppp4r2.S
- ppp4r3a.L
- ppp4r3a.S
- ppp4r3b.L
- ppp4r3b.S
- ptpa.L
- tesc.L (tescalcin L homeolog)

GO term: phosphatase regulator activity
Binds to and modulates the activity of a phosphatase, an enzyme which catalyzes of the removal of a phosphate group from a substrate molecule.
Identifier: GO:0019208
Parent terms: is a enzyme regulator activity
Child terms with annotated genes: phosphatase activator activity (3); phosphatase inhibitor activity (27); protein phosphatase regulator activity (51)
